Transcription factor: ZNF518A (zinc finger protein 518A)
Species: Homo sapiens
Database: ChEA3 tissue library, endocrine glands
Content: genes co-expressed with the factor in samples of this tissue

Co-expressed genes (300):
RP11-382B18.5 RP11-403F21.4 BMS1P4 KIZ RP11-141C7.2 HCG27 MRPL35P3 RNY4P13 RP11-403I13.4 BP-2171C21.2 BMS1P3 AC092835.2 RP11-303G3.6 ALG1L2 ENPP7P4 CAPN3 RP11-23J9.7 TDH CTD-2547E10.6 RP1-172N19.1 RP5-937E21.8 ANKRD62P1 DEFB109A C16orf82 HSFY2
CXorf51B RP11-495P10.10 ADAM7 AC096579.13 SLC25A24P1 XX-FW81066F1.2 PPP1R2B DEFB109B ENPP7P1 XXBAC-BPG32J3.20 ZNF705EP RP11-322N21.2 DEFB109D RP11-794P6.2 PFN1P6 RBBP4P2 RP11-23J9.6 HAPSTR1 H3-4 DDN RPSAP41 NBPF5P RPS21P4 RP11-402G3.3 AC007875.2
ZNF512 PPP1R2 GUCY2C CCDC179 PRSS51 RP11-369J21.13 CALML3 ZNF705A TRPC5OS TRBV27 FAM236A RP3-465N24.5 PPP1R2P1 RP11-84A14.6 CDR1 PRB3 KLRA1P PARP4P3 TUBA3C TRGV2 UGT2B17 RP11-266K4.1 HMGB1P35 BMS1P21 TP53TG3
RNASE11 MT1X SPINK7 RP11-206L10.8 TEX21P RP11-402G3.5 CATSPERZ PGBD4P3 RP11-249L12.1 RP11-248C1.3 CLDN34 OR2C3 ENPP7P3 AC009120.3 MED28P7 MBL1P RP11-73B2.6 AC010547.9 RP5-905H7.10 RP11-815J4.6 ANKRD18DP RP11-343C2.7 RNF2P1 SAA2-SAA4 IFNG
CTD-2313N18.7 CYP4F25P RPL23AP1 TMED11P RP11-141C7.5 RP11-96L14.8 NUDT3 RP11-508N22.9 RP11-295P9.13 CDIPTOSP IFITM4P TSSK1B SUGT1 BMS1P7 TEX12 SCAMP1 RP11-55J15.2 RP13-33H18.1 ACOT6 RP11-551L14.8 SYNM CTD-2285G11.1 AC098826.5 CFAP99 ZBTB32
ANTXRL RP11-645C24.4 CD99P1 RP11-262H14.11 CCPG1 RP11-204M4.2 GREP1 PDZK1P1 ULK4P1 PPP1R2P2 RP11-322E11.6 MIPEPP3 TUBA3D NKAPP1 AC090958.5 PARGP1 OR10R3P RP11-903H12.5 TRGV3 RP11-213G2.1 PDXDC2P IDI2 KIAA0040 ANTXRLP1 OFD1P6Y
ADAM5 PFN1P4 SMURF2P1 MCHR2 DEFB131A PFN1P3 RP11-104H15.12 ZNF337 DNAJB8 OR6E1P MMP12 LY6L RP11-451G4.2 NBPF4 RP11-368M16.7 OR10R2 COCH ADGRG3 SSPN RP11-702H23.2 RP4-777O23.3 RP11-119D9.4 CH17-472G23.1 CLEC12B AC005779.2
RP11-236F9.2 ALX3 RP11-123K3.4 MICE RP11-419C5.2 RP11-392E22.5 RP11-504P24.3 RPSAP65 KCNJ10 CASP8AP2 ATXN3L RP11-131M6.1 PCBP2 GS1-259H13.13 OR2A1 LA16C-306E5.2 H3P4 AC007272.3 RP11-746M1.2 GOLGA8M MAL2 FXYD6-FXYD2 CFAP47 IL21 SUGT1P3
BP-2189O9.2 AC131097.4 C5orf67 DCAF8L2 LDC1P RBMY1A1 ADAD2 RP11-146B14.1 TMEM202 RNASE2 ANOS2P PLGLB2 CST13P ATE1OSP CCDC150P1 RP11-27I1.4 TTC4P1 PRM2 LMAN1L RP11-50E11.2 RP13-210D15.9 RP11-43F13.1 CMTM2 RP11-885B4.2 CTD-2666L21.1
MGAM2 RP11-157L3.6 AF011889.5 PFN1P8 ZP3RP AL450992.6 GLUD1P2 ST7 RP11-15B24.3 FRG2KP VPS11 RP11-77K12.5 OR6F1 POLR1HASP CTD-2134P3.2 REP15 RP11-611O2.3 RP11-407P15.1 RNASE4 IGHE RP11-403P17.5 RP11-1223D19.2 RP11-506K19.1 AC213203.1 GRIP2
PTCHD3P1 RP13-210D15.4 KRT89P ULK4P2 UCHL3 RP11-574E24.3 PARG LILRA3 DES TTC36 SLC30A5 FTCDNL1 SPEM1 RPL23AP51 STRIP1 UBXN8 DPYS CXorf49 CXorf49B POLDIP2 MT1DP GFOD3P C1QTNF9 ACSM5P1 TRGV4
RP11-553K23.2 RP11-106M3.2 RP11-408E5.4 SDHAP1 MRPS31P4 KCNN3 SORD2P ZCCHC18 AP005242.1 RPS3AP34 STAC3 RP11-1223D19.1 OR5BT1P OR2A9P IQCF5 OR7E12P CTB-161M19.2 OR14A2 BBOF1 OR7E101P NUPR2 GS1-600G8.4 RP11-307F22.2 MEI4 RP11-100G15.10
